Tcf7l2 (transcription factor 7 like 2, T cell specific, HMG box)
Mus musculus, TFLink, small-scale evidence

Targets (21):
- Myc (Myc proto-oncogene, bHLH transcription factor): inferred by curator [TRRUST]; PMID 29087512, 19561604, 15576399
- Id2 (inhibitor of DNA binding 2): chromatin immunoprecipitation assay, inferred by curator [GTRD, TRRUST]; PMID 29087512, 27924024, 7589553
- Cops5 (COP9 signalosome subunit 5): inferred by curator [TRRUST]; PMID 29087512, 18593980
- Fgf18 (fibroblast growth factor 18): chromatin immunoprecipitation assay, inferred by curator [GTRD, TRRUST]; PMID 29087512, 27924024, 17158875
- Hnf1a (HNF1 homeobox A): inferred by curator [TRRUST]; PMID 29087512, 10489374
- Notum (notum palmitoleoyl-protein carboxylesterase): chromatin immunoprecipitation assay, inferred by curator [GTRD, TRRUST]; PMID 29087512, 27924024, 18429952
- Cdh1 (cadherin 1): inferred by curator [TRRUST]; PMID 19295128, 29087512
- Cd44 (CD44 antigen): inferred by curator [TRRUST]; PMID 10027409, 29087512
- Id3 (inhibitor of DNA binding 3): chromatin immunoprecipitation assay, inferred by curator [GTRD, TRRUST]; PMID 20947825, 29087512, 27924024
- Edn1 (endothelin 1): inferred by curator [TRRUST]; PMID 16291872, 29087512
- Plaur (plasminogen activator, urokinase receptor): inferred by curator [TRRUST]; PMID 29087512, 14990988
- Fn1 (fibronectin 1): inferred by curator [TRRUST]; PMID 29087512, 15578569
- Cdx1 (caudal type homeobox 1): inferred by curator [TRRUST]; PMID 29087512, 12446687
- Smc3 (structural maintenance of chromosomes 3): chromatin immunoprecipitation assay, inferred by curator [GTRD, TRRUST]; PMID 12651860, 29087512, 27924024
- Acta2 (actin alpha 2, smooth muscle, aorta): inferred by curator [TRRUST]; PMID 29087512, 12663487
- Sstr2 (somatostatin receptor 2): inferred by curator [TRRUST]; PMID 29087512, 10207097
- Mitf (melanogenesis associated transcription factor): inferred by curator [TRRUST]; PMID 11382753, 29087512
- Hmga1 (high mobility group AT-hook 1): chromatin immunoprecipitation assay, inferred by curator [GTRD, TRRUST]; PMID 22961697, 29087512, 27924024
- Myod1 (myogenic differentiation 1): inferred by curator [TRRUST]; PMID 29087512, 18948405
- Ptgs2 (prostaglandin-endoperoxide synthase 2): inferred by curator [TRRUST]; PMID 14552705, 29087512
- Cdx2 (caudal type homeobox 2): inferred by curator [TRRUST]; PMID 29087512, 18655789
